Gene list: GOBP_MALE_GAMETE_GENERATION
Species: Mus musculus
Database: MSigDB 2026.2.Mm, GO biological process
Description: male gamete generation
Exact source: GO:0048232

Members (758):
Iqcf1 Rnase9 Prdx4 Ccdc159 Btg1 Dcaf17 Ttll3 Foxj3 Rb1 Mir449b Cdk16 Mlh3 Zc3h14 Zdhhc5 Rpl4 Ccdc136 Tmem203 Mea1 Chtf18 Pank2 Tnp1 Bsph2 Slc26a6 Zfp42 Vps13b
Ttc12 Pacrg Iftap Gm773 Sgpl1 Pygo2 Sycp3 Prm2 Izumo3 Insl6 Dedd Six5 Drc7 Fshb Fndc3a Tex19.1 Cep131 Ccdc188 Catspere1 Adrm1 Tarbp2 Sycp1 Gk2 Rpl28 Mamld1
Pafah1b2 Meiob Galntl5 Bmp8b Dnah7b Spef2 Dmrt1 Xlr3c Mcm8 Tdrd6 Trp53 Pdcl2 Cyp51 Arrdc5 Ift88 Rpl36 Spata2 Spink1 Rad18 Tbpl1 Phc2 Gm5168 Pdilt Hook1 Immp2l
Rpl41 Ttll5 Kdm5a Cnot7 Tex11 Sbf1 Zfx Garin3 Fshr Pbp2 Dazap1 Cfap61 Ago4 Cfap65 Ddias Defb1 Ythdc1 Bsph1 CK137956 Siah1a Gm6121 Nsun7 Fbxo24 Tex19.2 Zscan21
Gm2012 Zfp628 Slxl1 Prss42 Lrrc8a Dnaaf3 Tubg1 Inhbb Ica1l Pias1 Herc2 Tle6 Selenof Rpl21 Crem Tpgs1 Dld Mir449a Iqcn Pum1 Atp2b4 Pcsk4 Tex15 Yy1 Pcyt1b
Svs3a Wdr48 Cep70 Xlr5c Gm5935 Nr5a2 Ccdc38 Iho1 Atp1a4 Tsks Rplp0 Tbata Cfap57 Psme4 Sufu Cib4 Spata25 Mycbpap Odad3 Zmynd15 Hmgb2 Spocd1 Rpl6 Gm10488 Creb3l4
Kdm3a Gm14525 Kdm2b Cntd1 Dcaf8 Nme5 Hoxa10 Rplp1 Cfap206 Pnldc1 Ddx4 3830403N18Rik Septin12 Pld6 Rpl3 Ccdc62 Rpl15 Ttll8 Asz1 Kat5 Gm21996 B4galnt1 Pfn4 Rpl23a Cfap43
Pln Eif2s3x Hoxa11 Tmem119 Slx Cylc1 Mettl14 Actl9 Mertk Katnal1 H1f1 H2bc1 Mfsd6l Mettl3 Chn2 Bltp1 Mir449c Ccnb1 Ccno Armc12 Rbp4 Sun5 Gmnc Piwil4 Catsperb
Txndc8 Cul4a Bag6 1700102P08Rik Rpl34 Clock Ndc1 Osbp2 Gm5934 Sirt1 Slc4a2 Suv39h2 Gal3st1 Spaca1 Klc3 Rbm46 Semg1 Arhgap33os Bcl2l11 Ift27 Stra8 Spata16 Plekha1 Spata32 Gopc
Spmip7 Rara Zcwpw1 Catsper2 Rpl37 Gm21858 Ccdc181 Sass6 Xlr3a Rpl7 Nup210l Hmga2 Adad2 Ppp1cc Tmf1 Gmcl1 Rpl11 Akap9 Pgm3 M1ap Csnk2a2 Bax Rpl18 Rpl39l Ccdc146
Dpcd Fsip1 Cep128 Gata4 Spmap2 Atn1 Garin1b Atrx Ybx2 Adam1b Lztfl1 E2f1 Cfap91 Dzip1 Igf2r Racgap1 Foxa3 Alms1 Hsf1 Gm28510 Meig1 Slirp Rpl24 Cit Adad1
Ccr6 Prss44 Map7 Acox1 Etv5 Hrob Bcap31 1700013H16Rik Rhbdd1 Nsun2 Rec114 Gamt Shisa6 Shbg Abhd2 Xlr4b Gm2030 Adamts2 Neurl1a Xlr5b Dbil5 Lamp1 Mir34c Ak7 Tmem232
Fancf Sfmbt1 Gli1 Tcp11 Spo11 Kif6 Morc1 Zpbp Adam7 Prdm9 Dpy19l2 Dnah7a Tnp2 Armc2 Dhh Hps1 Rpl32 Nicol1 Hmga1 Ace Mov10l1 Cfap53 Tdrd9 Ctsl Ubb
Cyp26b1 Fam170a Uba52 Piwil2 Nphp1 Ptch1 Strbp Gsr Nanos3 Rgs2 Garin1a Spag17 Htt Pithd1 Npr2 Pafah1b1 Syce3 Ct55 Ythdc2 Trip13 Rpl35 Rpl27a Hsf2 Fancg 4930447C04Rik
Dcaf12 Gm20820 Drc1 Spata6l Dnah12 Bbof1 Tesk1 Mkks Tbc1d21 Cep78 Nlrp14 Ap3b1 Slc2a8 H3f4 Ccer1 Mei4 Catspere2 Xlr Aff4 Ovol1 Tmem249 Rpl13a Pgam2 Tssk1 Slco6c1
Cabcoco1 Khdrbs1 Rpl17 Gm20911 Gm21095 Gm28961 Larp7 Celf3 Rad21l Fkbp6 Gm4297 Dlec1 Dnah3 Tyro3 Slc19a2 Rplp2 Rad51c Ggt1 Rab1a Ghsr Cdyl Cfap58 Ropn1l Ift20 Iqcg
Dmc1 Dnhd1 Prss21 Usp26 Tug1 Fscn3 Meioc Fignl1 Sohlh2 Rpl9 Abcg2 Cnbd2 Alkbh5 Rad23b Rpl8 Nek1 Fxr1 Tssk2 Sox9 Rimbp3 D1Pas1 Lhcgr Vps54 Spag16 Mir34b
Jam2 Ddx6 H2ax Hsf2bp Neurl4 Scmh1 Gm28919 AU040320 Prm1 Tssk3 Sec23ip Bik Terb2 Rpl36a Ube2b Rfx2 Cfap157 Styx Tex14 Sox17 Gm21294 Cabs1 Gm29866 Mcidas Tssk4
Gm1993 Sppl2c Mei1 Aspm Ccnyl1 Rec8 Usp42 Ccdc33 Skil Ropn1 Nr0b1 Ntrk1 Dnali1 Tspan8 Ssmem1 Spem3 Dnah7c Nr2c2 Meikin Fanca Rpl29 Utp14b Garin5a Spag6l Oca2
Msh4 Mns1 Ift25 H2al2a Xlr3b Qki Cylc2 Stk33 Gm29554 Btbd18 Spata22 Pmfbp1 Foxj2 Rpl30 Slc9a8 Fance Cibar1 Rpl35a Ccdc28a Pafah1b3 Dnd1 Topaz1 Msh6 Rpl37a Cetn2
Ubr2 Rsbn1 Adcy10 Meiosin Prss43 Spatc1l Dnaja1 Mcmdc2 Nectin2 Taf7l Bscl2 Gm28102 Catsper4 Ythdf2 Scaper Rpl5 Trp63 Zglp1 Ccdc63 Krt9 Gja1 Rpl14 Kctd19 Xrn2 Brme1
Rln1 Stk11 Rpl31 Rpl23 Atm Catsperg2 Dnmt3l Calca Gm5169 Rpl19 Axdnd1 Crkl Zfp541 Tnk2 Snrpa1 H1f6 Brdt Garin4 Serpina5 Rsph6a Adgb Ctsh Tbc1d20 Bckdk Lrrk2
Armc3 Brca2 Inpp5b Sry Ccdc34 Dynll1 Eif4g3 Cldn11 Sstr1 Atat1 Wt1 Cfap52 Agfg2 Tmprss12 Rpl10a Rnf17 Bsg Tsga8 Cep57 Dnah1 Zpbp2 Rpl18a Fndc8 Eif2s3y Adgrg2
Ccin Eqtn Acrbp Spata6 Apob Prok2 Pla2g3 Bcl2l1 Catsper1 Brip1 Ift56 Kit Mfsd14a Zbtb16 Fsip2 Eif2s1 Bbs4 Hormad1 Cfap69 Tcfl5 Actr3 Sox30 Xlr4a Galnt3 Catsperd
Mas1 Sod1 Mlh1 Ccdc183 Lrrc46 Zmynd12 Spdya Tdrp Gm20890 Catsper3 Sox3 Mael Cip2a Ttll1 Misfa Tesk2 Pygo1 Cib1 Herc4 Slc26a3 Cep112 Capza3 Mybl1 Cfap44 Rpl27
Dnmt3a Vdac3 Jag2 Herpud2 Septin4 Dhx36 Tmem262 Eif2s2 Efcab9 Slc25a31 Mast2 Cfap119 Dmrtc2 Ros1 Rsph1 Sox8 C2cd6 Axl Bmal1 Pxt1 Fhad1 Cfap20 Hoatz Poc1a Ccdc42
Rnf8 Smad4 Fbxo47 Sohlh1 Xlr5a Sgo2a Adig Gpx5 Shcbp1l Fam209 Cfap70 Cfap47 Zfp449 Tdrkh Poc1b Ercc1 Rpl7a Majin Cwf19l2 Garin2 Celf1 Sycp2 Calr Rgn Tesmin
Prkaca Hsf5 Actl7a Cox7b2 Tdrd12 Rpl13 Spinkl Gpx4 Paip2 Rpl10l Rbx1 Pebp1 Spata46 Notch1 Yif1b Hspa2 Rspo1 Zfp296 Arid4b Nanos2 Chd5 Ube2j1 Limk2 Gm29276 Tssk6
Arid4a Rhox8 H1f9 Ccnb1ip1 Cntln Rpl38 Tcp11x2 Bmp8a Acvr2a Epc1 Frey1 Rpl26 Bbs2 Lrguk Cabyr Tdrd1 Akap4 Tdrd7 Agfg1 Ift81 Garin5b Piwil1 Dmxl2 Hoxa9 Ccdc178
Gm21117 Cfap97d1 Spem1 Crtap Spink2 H1f7 Bcl6 Adamts16 Tdrd5 Ing2 Catsperz Zfy2 Klhl10 Ttc21a Patz1 Gm20824 Pou4f2 Lgr4 Ddx25 Ar Kif18a Slc22a14 Rpl12 Septin14 Cftr
Ybx3 Tuba8 Cby3 Jam3 Dicer1 Ehmt2 Kash5 Cfap54
